exon-exon junction complex disassembly
Arabidopsis thaliana, Gene Ontology annotations

The disaggregation of an exon-exon junction complex into its constituent components.

Identifier: GO:1903259
Synonyms: EJC disassembly
Parent terms: is a protein-containing complex disassembly
Aspect: biological process
Evidence codes: IBA biological aspect of ancestor; IEA electronic annotation

Genes annotated directly (1):
- PYM (partner of Y14-MAGO): involved in, IEA; IBA
